prostate gland stromal morphogenesis
Homo sapiens, miEAA, miRPathDB GO Biological process mature

microRNAs (1):
hsa-miR-215-5p
